S-adenosyl-L-methionine:8-amino-7-oxononanoate transaminase activity
Saccharomyces cerevisiae S288C, Gene Ontology annotations

Catalysis of the reaction: (8S)-8-amino-7-oxononanoate + S-adenosyl-L-methionine = S-adenosyl-4-methylsulfanyl-2-oxobutanoate + (7R,8S)-7,8-diammoniononanoate.

Identifier: GO:0004015
Synonyms: adenosyl methionine-8-amino-7-oxononanoate transaminase activity; adenosylmethionine-8-amino-7-oxononanoate aminotransferase activity; adenosylmethionine-8-amino-7-oxononanoate transaminase activity
Parent terms: is a transaminase activity
Aspect: molecular function
Evidence codes: IBA biological aspect of ancestor; IDA direct assay; IEA electronic annotation; RCA reviewed computational analysis

Genes annotated directly (2):
- BIO6: enables, IEA
- BIO3 (adenosylmethionine-8-amino-7-oxononanoate transaminase): enables, IDA PMID:10333520; IEA; IBA; RCA (part of biotin biosynthetic process; occurs in cytosol; has input 8-amino-7-oxononanoic acid zwitterion; has input S-adenosyl-L-methionine zwitterion; has output S-adenosyl-4-methylthio-2-oxobutanoate)
